Organism: Mus musculus
Source: TargetScan Mouse
Method: predicted from conserved seed matches in 3' UTRs; 8mer sites are usually the strongest, then 7mer-m8 and 7mer-A1

Predicted targets whose best site is 7mer-1a (211):
Pwwp2b, Aif1l, Alk, Gas2, Pclo, Tnik, Slc33a1, Cd47, Eya1, Fbn2, Taf1d, Atrx, Tmem87b, Ephb4, Ak2, Spry4, Srgap3, Myh1, Ldlrap1, Rpn1, Sptssa, Sp1, Slc25a36, Mrfap1, Tspan18,
Foxp1, Id4, Gdf11, Syap1, Hmgxb3, Klhl5, Ptma, Stimate, 1810055G02Rik, Psmg4, Kcnj12, Tgoln1, Smarca2, Sptlc2, Dnajb1, Barhl1, Prdm1, Zbtb10, Lin7c, Six5, Qki, Tmem33, Igf2bp2, Nfib, Dcun1d4,
Ddx3x, Esyt2, Stxbp6, Hoxa9, Lzts2, Arpc5, Ttpal, Arl3, Gm29394, Arx, Tfg, Dnajc3, Dync1li2, Phtf2, Gabpb1, E2f7, Jup, Tnfrsf10b, Mecp2, Ppp2r5e, Aak1, Fscn1, Gria2, Fbxo30, Ank2,
Cdk5r1, Zbtb20, Slc27a4, Fam199x, Arhgap39, Sirt1, Mtpn, Rab5c, Zfp217, Nus1, Rab30, Ptchd4, Faf2, Tead1, Rbms1, Ccn2, Nmt1, Dstyk, Tnrc6b, Tob2, Eef1a1, Lin7a, Gabbr2, Xpo1, Zhx1,
Lrrfip1, Pitpnm3, Kif21a, Foxn3, Foxk2, Mtx3, Fst, Kmt2c, Slc23a1, Otud7b, Ccnt1, Arhgap17, Ddx3y, Adamts5, Cbln2, Nfia, Maea, Eya4, Cmtm6, Sorbs3, Zfp710, Ppp6r3, Fli1, Colgalt1, Ube2z,
Bhlhe41, Golga3, Spty2d1, Nr5a2, Rnf168, Eif3j1, Hlf, Sgcd, Dbnl, Bnc2, Cap1, Rarg, Tpd52, Iqsec1, Fbxl22, Gpr179, Hs3st5, C1ql1, Lin28b, Phf8, Mlxip, Kirrel1, Unc80, Ltbp1, Hivep2,
Btbd10, Vkorc1, Slc30a5, Foxg1, Nhsl3, Cux1, Unkl, Slitrk5, Mmgt1, Cdkl3, Col25a1, Pcdh17, Cnnm2, Ptprt, Epop, Pde7a, Insr, Arhgap24, Ncam2, Hyou1, Rab34, Sgsm1, Camk1d, Man1a2, Pdik1l,
Zbtb38, Fam13a, Idh1, Yipf4, Znrf3, Txndc5, Mier3, Tdh, Chd2, Nell2, Itpripl2, Cplx2, Miga1, Vamp3, Tgfb2, Hhip, Dusp7, Dmxl1, Nwd2, Dcp1b, Ildr2, Tafa5, Adcy5, Esrrg, Traf3,
Ckap4, Ppp2r2d, Wnt4, Esyt1, Vps4b, Slc25a39, Trim55, Zfp395, Abcc1, Actr1a, Ap2m1

Predicted targets whose best site is 7mer-m8 (163):
Synpo2l, Col5a3, Usp32, Rtn4rl1, Ppfia2, Jazf1, Sertad4, Atp6ap2, Bcl2l1, Pth1r, Sesn1, Shroom1, Meis1, Tbl1xr1, Casc3, 1110002L01Rik, Maml3, Appl2, Aldh5a1, Chd3, Pan3, Nrip3, Scn2b, Mcl1, Cers2,
Purb, Efemp1, Bcorl1, Prex1, Prrc2c, Mapk10, Tjp2, Tfe3, Sacm1l, Rce1, Snx30, Sgpp1, Pfn2, Slc38a3, Slc41a1, Dlg2, Cnot9, Hmgcll1, Mpped1, Tmod3, Arhgdia, Txlna, Dlgap3, Sephs2, Egfr,
Sox8, Srpk1, Cxxc4, Tmem167, Slc7a8, Ldoc1, Pcgf2, Ttbk1, Ppp1r9b, Cep85l, Unc5c, Cdk13, Crtam, Arhgap12, Hapln1, Orc4, Dot1l, Vamp2, Capn5, Nhsl2, Ptprd, Ptpn3, Mecom, Zfp740, Supt16,
Gdnf, Kcnd3, Mid2, Pik3c2a, Golm2, Ubr5, Lrrc7, Letmd1, Ube2q2, Ube2k, Ypel2, Flvcr1, Fosl2, Fgfr1, Ankrd52, Calm1, Rarb, Ralgapb, Ppp2r3c, Mafg, Rbpj, Crk, Fam43b, Gdi2, Cmtm4,
Cnnm4, Map3k3, Aqp1, Foxp4, Tbpl1, Nckap5l, Vapb, Slc7a2, Avl9, Sf3b4, Akap9, Cacul1, Zbtb16, Csnk1g3, Alpk3, Adcyap1, Pitpnm2, Zeb2, Dusp1, Irf2, Zfp385a, Nnat, Twist2, Slc4a1, Ash1l,
Baz2a, Diaph2, Stx5a, Prelid3b, Wbp4, Crlf3, Xirp1, Atp6v0d1, Celf1, Pcdh1, Ctbp2, Syt1, Hic2, Pax7, Ftl1, Zfp46, Rcl1, Cstf2, Chtf8, Virma, Slc8a2, Lasp1, Elf2, Ppfia1, Ube2q1,
Meis2, Adcy6, Dnaaf9, Fbln1, Zc3h7a, Mtcl2, Fbxw11, Tcf7, Sobp, Trhde, Rgs8, Per1, Nfat5

Predicted targets whose best site is 8mer (245):
3110018I06Rik, Acat2, Acat3, Actn4, Afap1, Aftph, Alg6, Ankrd12, Ankrd28, Ankrd44, Arfip2, Arhgef9, Arrb1, Atrn, Bbs1, Bcl2l2, Bicc1, Bnip3l, Bora, Braf, Brd4, Btbd3, Cacna1b, Cacna1c, Ccdc169,
Ccnc, Cdip1, Cdyl2, Celf4, Celf6, Clta, Cmpk1, Cnn2, Cnp, Cntnap1, Col8a1, Cpne3, Creb5, Cspg4, Cyb561, Cyria, Dcbld1, Ddx19b, Dlx3, Dolpp1, Dpysl4, Dynll2, Edem1, Efna4, Eif4a1,
Elavl1, Elfn1, Emp2, Enc1, Entpd5, Epha7, Exd2, Faim, Fam117b, Fbxl19, Fbxl2, Fgf1, Fgf12, Fhip2a, Foxc1, Foxc2, Foxl2, Foxn1, Foxp2, Gabarapl1, Gabpb2, Garnl3, Gatd1, Gch1, Gja8,
Glra2, Gpm6a, Gpr173, Greb1, Grid2, Grin2b, Grm5, Gxylt1, Hoxb4, Hpcal4, Hs2st1, Hsd17b11, Hspa4l, Ip6k1, Itgb5, Kcna6, Kcnh7, Kctd2, Kctd20, Kdm7a, Klhdc10, Kndc1, Kpna6, Lancl2, Leng1,
Lhfpl6, Lhx5, Lpgat1, Lrrc30, Lsm8, Maml1, Map4, Marf1, Mbtps2, Med12l, Mllt3, Mmp15, Mrc2, Msn, Mtmr4, Myf6, Myh9, Myo18a, Myo9b, Myrf, Nacc2, Nags, Ndrg1, Nelfa, Nkx2-2,
Nup153, Nup160, Opcml, Otc, P2rx4, Pcdhb14, Peak1, Pex5l, Phf24, Pip4k2b, Pla2r1, Plekha3, Plscr3, Pou3f3, Ppfia3, Ppp2ca, Ppp2cb, Prdm16, Prkcb, Prrt2, Psme3ip1, Ptbp1, Ptbp2, Ptbp3, Ptprk,
Ptpro, Ptprz1, Pura, Qpctl, Rab2a, Rap2c, Raph1, Raver1, Rb1cc1, Rbmx, Rffl, Rfx3, Rgl1, Rhod, Rhof, Ric1, Rida, Rims1, Rtn3, Runx1t1, S100pbp, Sec61a1, Sec61b, Sec61bl, Senp6,
Sf3b1, Sft2d3, Sfxn3, Sfxn5, Sgms2, Sgtb, Sh3gl2, Shisa5, Simc1, Siral2, Slc25a3, Slc25a35, Slc25a37, Slc30a7, Slc39a1, Slc50a1, Slc52a2, Slc67a2, Slc6a1, Slc6a6, Smarcd1, Snrk, Sox4, Sp3, St8sia3,
Stard9, Sumo1, Sv2a, Syt2, Taf8, Tagln2, Tamalin, Tbc1d2b, Tenm1, Tent5a, Tet3, Tfap2d, Thrap3, Timm17a, Tlcd3a, Tmem121b, Tmem128, Tmem170b, Tmem214, Tram2, Ttyh3, Tuba4a, Uba2, Ubfd1, Ubxn7,
Unc13a, Vat1, Vps54, Wasf2, Wdfy2, Wipf2, Wipi2, Xpo4, Yeats2, Yes1, Ythdf3, Zbed6, Zbtb35, Zbtb7b, Zc3h14, Zc3hav1, Zdhhc20, Zfp280c, Zfp362, Zhx3

microRNA family: miR-133-3p
